protein localization to chromatin
Dictyostelium discoideum, Gene Ontology annotations

Any process in which a protein is transported to, or maintained at, a part of a chromosome that is organized into chromatin.

Identifier: GO:0071168
Synonyms: protein localisation to chromatin
Parent terms: is a protein localization to chromosome
Aspect: biological process
Evidence codes: IDA direct assay; IMP mutant phenotype

Genes annotated directly (2):
- adprt1A (NAD+ ADP-ribosyltransferase): involved in, IDA (has input ku80; part of double-strand break repair via nonhomologous end joining) PMID:21807880; IMP (has input Ku70:Ku80 complex; part of double-strand break repair via nonhomologous end joining) PMID:21807880
- H3b (histone H3): involved in, IMP (has input ku80; part of double-strand break repair via nonhomologous end joining) PMID:21807880
